Organism: Caenorhabditis elegans
Source: Gene Ontology annotations
Aspect: biological process
Evidence codes: IMP mutant phenotype

Genes annotated directly (1):
- nhx-2 (Na(+)/H(+) exchanger protein 2): involved in, IMP PMID:21980510

GO term: positive regulation of fatty acid transport
Any process that activates or increases the frequency, rate or extent of fatty acid transport.
Identifier: GO:2000193
Parent terms: is a positive regulation of lipid transport; is a positive regulation of organic acid transport; is a regulation of fatty acid transport
Regulates: positively regulates fatty acid transport
